Organism: Gallus gallus
Source: miEAA, GO Annotations indirect mature

microRNAs (2):
gga-miR-23b-5p, gga-miR-199-5p

microRNA set: protein localization to astral microtubule (GO:1902888)
